Organism: Mus musculus
Source: Gene Ontology annotations
Aspect: biological process
Evidence codes: ISO sequence orthology

Genes annotated directly (2):
- Ctns (cystinosis, nephropathic): involved in, ISO
- Commd5 (COMM domain containing 5): involved in, ISO

GO term: proximal tubule morphogenesis
The process in which the anatomical structures of a proximal tubule are generated and organized. The proximal tubule is a nephron tubule that connects Bowman's capsule to the descending thin limb of the loop of Henle. It has a brush border epithelial morphology.
Identifier: GO:0072158
Parent terms: is a nephron tubule morphogenesis; part of proximal tubule development
